Organism: Homo sapiens
Source: DSigDB
Evidence: text mining of abstracts

Genes named with it (4):
- LCN1 (lipocalin 1): PMID 21222488, 21040710, 20804144, 20544542, 20151198, 22132975
- SLC7A1 (solute carrier family 7 member 1): PMID 22108682, 21855995, 21561640, 19909805, 20681975, 22082063
- SOD1 (superoxide dismutase 1): PMID 23140137, 20804157, 23528839, 21510673, 20007328, 22082063
- TAF8 (TATA-box binding protein associated factor 8): PMID 23330920, 24717170, 21280608, 21295588, 24369694

Compound: D-erythro-Pentose, 2-deoxy-
